# MP_DECREASED_CIRCULATING_ESTROGEN_LEVEL

Organism: Mus musculus
Source: MSigDB 2026.2.Mm, Mammalian Phenotype Ontology

reduction in the blood concentration of any substance that causes development of the female reproductive organs and secondary sexual characteristics

Members (35):
- Abca1 (ATP-binding cassette, sub-family A member 1)
- Bnc1 (basonuclin zinc finger protein 1)
- Clock (clock circadian regulator)
- Cpeb3 (cytoplasmic polyadenylation element binding protein 3)
- Cyp19a1 (cytochrome P450, family 19, subfamily a, polypeptide 1)
- Cyp2j5 (cytochrome P450, family 2, subfamily j, polypeptide 5)
- Ddr2 (discoidin domain receptor family, member 2)
- Drd2 (dopamine receptor D2)
- Esr1 (estrogen receptor 1 (alpha))
- Fshr (follicle stimulating hormone receptor)
- Gata4 (GATA binding protein 4)
- Ggt1 (gamma-glutamyltransferase 1)
- Ghr (growth hormone receptor)
- Gm2044 (predicted gene 2044)
- Gnrhr (gonadotropin releasing hormone receptor)
- Inhba (inhibin beta-A)
- Irs2 (insulin receptor substrate 2)
- Kdm3b (KDM3B lysine (K)-specific demethylase 3B)
- Kdm5b (lysine demethylase 5B)
- Kiss1r (KISS1 receptor)
- Lhb (luteinizing hormone beta)
- Lhcgr (luteinizing hormone/choriogonadotropin receptor)
- Lhx9 (LIM homeobox protein 9)
- Ncoa3 (nuclear receptor coactivator 3)
- Nr2c2 (nuclear receptor subfamily 2, group C, member 2)
- Nsmf (NMDA receptor synaptonuclear signaling and neuronal migration factor)
- Pappa (pregnancy-associated plasma protein A)
- Prl (prolactin)
- Prlr (prolactin receptor)
- Safb (scaffold attachment factor B)
- Sgpl1 (sphingosine phosphate lyase 1)
- Tiparp (TCDD-inducible poly(ADP-ribose) polymerase)
- Tmco1 (transmembrane and coiled-coil domains 1)
- Uchl1 (ubiquitin carboxy-terminal hydrolase L1)
- Vps54 (VPS54 GARP complex subunit)

Exact source: MP:0003371
